Organism: Mus musculus
Source: MSigDB 2026.2.Mm, GO biological process

Members (10):
Got2, Glud1, Gls, Ppat, Gls2, Oat, Pycr3, Pycr1, Aldh18a1, Pycr2

Gene list: GOBP_L_GLUTAMINE_CATABOLIC_PROCESS
L-glutamine catabolic process
Exact source: GO:0006543
